Organism: Xenopus laevis
Source: Alliance of Genome Resources disease annotations
Evidence codes: IEA electronic annotation

Associated genes (5):
- app.L (amyloid beta precursor protein L homeolog): implicated via orthology, IEA based on APP (Hsa)
- app.S (amyloid beta precursor protein S homeolog): implicated via orthology, IEA based on APP (Hsa)
- ar.L (androgen receptor L homeolog): implicated via orthology, IEA based on AR (Hsa)
- gdnf.L (glial cell derived neurotrophic factor L homeolog): marker via orthology, IEA based on GDNF (Hsa)
- gdnf.S (glial cell derived neurotrophic factor S homeolog): marker via orthology, IEA based on GDNF (Hsa)

Disease: Kennedy's disease
A spinal muscular dystrophy that has material basis in an X-linked recessive expansion of CAG triplet repeats (glutamine) in exon 1 of AR gene encoding the androgen receptor.
Identifier: DOID:0060161
Synonyms: KD; Kennedy disease; Kennedys disease; Kennedy spinal and bulbar muscular atrophy; Kennedy Syndrome; SBMA
Parent terms: is a X-linked recessive disease; is a spinal muscular atrophy; is a Nervous System Heredodegenerative Disorders
